# positive regulation of calcium-mediated signaling

Organism: Candida dubliniensis CD36
Source: Gene Ontology annotations
Aspect: biological process
Evidence codes: IEA electronic annotation

Any process that activates or increases the frequency, rate or extent of calcium-mediated signaling.

Genes annotated directly (2):
- MKK2 (mitogen-activated protein kinase kinase): acts upstream of or within, IEA
- MKC1 (mitogen-activated serine/threonine-protein kinase): acts upstream of or within, IEA

Identifier: GO:0050850
Synonyms: positive regulation of calcium-mediated signalling; up regulation of calcium-mediated signaling; up-regulation of calcium-mediated signaling; upregulation of calcium-mediated signaling
Parent terms: is a regulation of calcium-mediated signaling; is a positive regulation of intracellular signal transduction
Regulates: positively regulates calcium-mediated signaling
